Organism: Homo sapiens
Source: Harmonizome dataset HPO Gene-Disease Associations
Set type: phenotype
Association: gene-phenotype associations by mapping disease genes to disease phenotypes
Measurement: association by data aggregation

Genes (93):
- ABCC8 (ATP binding cassette subfamily C member 8)
- AHI1 (Abelson helper integration site 1)
- AKT1 (AKT serine/threonine kinase 1)
- ATRX (ATRX chromatin remodeler)
- BMP4 (bone morphogenetic protein 4)
- BRAF (B-Raf proto-oncogene, serine/threonine kinase)
- BUB1B (BUB1 mitotic checkpoint serine/threonine kinase B)
- CHL1 (cell adhesion molecule L1 like)
- CHRNG (cholinergic receptor nicotinic gamma subunit)
- CHST14 (carbohydrate sulfotransferase 14)
- CNTN4 (contactin 4)
- COLEC11 (collectin subfamily member 11)
- CRBN (cereblon)
- DCHS1 (dachsous cadherin-related 1)
- DIS3L2 (DIS3 like 3'-5' exoribonuclease 2)
- DSE (dermatan sulfate epimerase)
- DST (dystonin)
- EHMT1 (euchromatic histone lysine methyltransferase 1)
- ERF (ETS2 repressor factor)
- FAT4 (FAT atypical cadherin 4)
- FLII (FLII actin remodeling protein)
- GBA1 (glucosylceramidase beta 1)
- GCK (glucokinase)
- GK (glycerol kinase)
- H19 (H19 imprinted maternally expressed transcript)
- HDAC4 (histone deacetylase 4)
- HDAC8 (histone deacetylase 8)
- HMGA2 (high mobility group AT-hook 2)
- HSPG2 (heparan sulfate proteoglycan 2)
- IL1RAPL1 (interleukin 1 receptor accessory protein like 1)
- INPP5E (inositol polyphosphate-5-phosphatase E)
- INS (insulin)
- KANSL1 (KAT8 regulatory NSL complex subunit 1)
- KCNJ11 (potassium inwardly rectifying channel subfamily J member 11)
- KIF7 (kinesin family member 7)
- KRT14 (keratin 14)
- LEMD3 (LEM domain containing 3)
- LETM1 (leucine zipper and EF-hand containing transmembrane protein 1)
- LIFR (LIF receptor subunit alpha)
- LMNA (lamin A/C)
- MAFB (MAF bZIP transcription factor B)
- MAGEL2 (MAGE family member L2)
- MBD5 (methyl-CpG binding domain protein 5)
- MED12 (mediator complex subunit 12)
- MEF2C (myocyte enhancer factor 2C)
- MGAT2 (alpha-1,6-mannosyl-glycoprotein 2-beta-N-acetylglucosaminyltransferase)
- MIPOL1 (mirror-image polydactyly 1)
- MYH3 (myosin heavy chain 3)
- NDN (necdin, MAGE family member)
- NELFA (negative elongation factor complex member A)
- NFIX (nuclear factor I X)
- NIPBL (NIPBL cohesin loading factor)
- NOTCH2 (notch receptor 2)
- NRAS (NRAS proto-oncogene, GTPase)
- NSD2 (nuclear receptor binding SET domain protein 2)
- OCRL (OCRL inositol polyphosphate-5-phosphatase)
- PAK3 (p21 (RAC1) activated kinase 3)
- PDE4D (phosphodiesterase 4D)
- PIGA (phosphatidylinositol glycan anchor biosynthesis class A)
- PIGN (phosphatidylinositol glycan anchor biosynthesis class N)
- PIGT (phosphatidylinositol glycan anchor biosynthesis class T)
- PIGV (phosphatidylinositol glycan anchor biosynthesis class V)
- PLOD3 (procollagen-lysine,2-oxoglutarate 5-dioxygenase 3)
- POMT2 (protein O-mannosyltransferase 2)
- PRKAR1A (protein kinase cAMP-dependent type I regulatory subunit alpha)
- RAB18 (RAB18, member RAS oncogene family)
- RAD21 (RAD21 cohesin complex component)
- RAI1 (retinoic acid induced 1)
- ROR2 (ROR family WNT receptor 2)
- RPS6KA3 (ribosomal protein S6 kinase A3)
- SC5D (sterol-C5-desaturase)
- SIX6 (SIX homeobox 6)
- SLC16A2 (solute carrier family 16 member 2)
- SLC35A2 (solute carrier family 35 member A2)
- SLC6A8 (solute carrier family 6 member 8)
- SLC9A6 (solute carrier family 9 member A6)
- SMC1A (structural maintenance of chromosomes 1A)
- SMC3 (structural maintenance of chromosomes 3)
- SNRPN (small nuclear ribonucleoprotein polypeptide N)
- SRCAP (Snf2 related CREBBP activator protein)
- STAC3 (SH3 and cysteine rich domain 3)
- TBC1D24 (TBC1 domain family member 24)
- TBX1 (T-box transcription factor 1)
- TCF4 (transcription factor 4)
- TFAP2B (transcription factor AP-2 beta)
- TMEM237 (transmembrane protein 237)
- TRAPPC9 (trafficking protein particle complex subunit 9)
- TWIST2 (twist family bHLH transcription factor 2)
- UBA1 (ubiquitin like modifier activating enzyme 1)
- UBE2A (ubiquitin conjugating enzyme E2 A)
- VPS13B (vacuolar protein sorting 13 homolog B)
- WNT5A (Wnt family member 5A)
- ZMPSTE24 (zinc metallopeptidase STE24)

Gene list: abnormality of mouth shape
An abnormality of the outline, configuration, or contour of the mouth. (Human Phenotype Ontology, HP_0011338)
Link: http://compbio.charite.de/hpoweb/showterm?id=HP:0011338
